ERCC3 (ERCC excision repair 3, TFIIH core complex helicase subunit) (part 1 of 2)
Homo sapiens, TFLink, small- and large-scale evidence

Targets (5707):
YAF2, AIFM1, SDHAF3, PPP1CB, CNOT4, ZNF619, INSYN2B, TRAF3IP3, RNF139, HSPA6, RBMXL1, SEPHS1, ATG7, ZNF792, OSGEPL1, ASCC1, PRR16, CAT, COMMD6, AFF1, SULF1, CDC27, PHRF1, KATNBL1, RPL31,
PAFAH1B2, UBE2I, C4orf54, DNAJC2, MSX1, SPRY3, SMAD7, EXOC1, HECTD1, AGPS, RFT1, RPUSD2, LCA5, ARMC2, PPP4R2, IPO5, STK40, WIZ, DDX60L, TCEA3, TBC1D24, LRSAM1, BNC2, TMX4, RNFT2,
BLOC1S6, MTRFR, CENPE, TTC21B, ZNF814, STOX1, PXT1, AKAP8, AVPR1B, PHAF1, C9orf57, NFKBIA, NME9, KCNB1, STK38L, BCL9, TRBV3-1, DMKN, MIMS1, TFIP11, UBE2J1, PTTG1, ETFRF1, ASXL3, PATL1,
TRMT13, FPGT, RPH3AL, DENND1A, TRAV8-4, IER3, TM9SF3, SMAP2, NAA25, STK31, OR13J1, HEATR3, RBM12B, WDR5B, ZSWIM5, RPL38, SINHCAF, IGLV3-10, LGALS8, NOXRED1, JAKMIP1, RABGGTB, SSB, FBXO28, FAM32A,
HEXIM1, ARPC2, ACSM3, RHOC, CWC25, MT2A, ZNF34, ZMIZ1, ITGAV, TMED7, SLC2A1, IL24, RPS10, ASNS, GLCE, CASTOR3P, PPM1B, PHF20, PIAS2, FAM180A, RANBP17, M1AP, NOL10, PTBP3, LIN28B,
RPL36A-HNRNPH2, PLCD4, DLC1, CAMK2G, AKT2, FBXO11, GPATCH4, TYW5, ADCK1, PACRGL, ANKUB1, ZSCAN9, GMPPA, CHAC1, SDHC, PAICS, SMARCA2, ZNF862, FDFT1, NUP107, PTMA, TMEM14B, C4orf33, NDUFB10, ZNF548,
DPH5, RAD9B, ARHGEF11, AFAP1, IL11, KDM3B, FXR1, ZNF319, EXO1, PSME2, NUCKS1, IGKV1-6, NSMF, CPED1, RPTOR, PALLD, SLC36A2, GIT2, NDUFA7, SGSM2, SERPINB11, LYPLAL1, SNX10, PLEKHA7, SEPTIN9,
MCM8, DYRK4, MNAT1, SEC16B, C8G, HGH1, TNRC6B, PIGT, SMAD3, RNF17, SEZ6L, FUOM, CSDE1, NUBPL, PDE7B, FN1, FGF12, HTR1E, CELA3A, MED13, URI1, IGHV1-46, PRPF38A, LIG4, CRIPT,
VSTM5, AHCYL2, KIAA0586, PSD3, DMXL2, SLC39A14, TNS1, NSL1, GPI, ZNF84, SCD, BHLHE40, PXK, PPP4R1, FCHO2, PIWIL3, GXYLT1, C12orf43, IL1RN, PSMG3, DIP2A, VEGFA, ZNF560, RNF222, AGBL3,
APTX, RNF182, BEST1, CD274, HAS2, LARS2, MICAL2, IFI27, TBC1D32, ALDOA, ZC3HC1, HERC3, CTSA, RNF19A, SLC4A9, AP3M1, CGREF1, ZCCHC9, SDC2, POM121, SH3RF1, VAMP1, SCAP, GPR160, CEP192,
SP140L, BTG1, ADAMTS8, CPSF1, ELF2, CHURC1-FNTB, NEMF, ARID4B, EIF4A1, PLCL2, COL11A1, CDC45, ADAM32, NOD2, PHACTR4, NARS2, LIPT1, MPST, SH2D3C, YLPM1, TLCD5, GMPS, HEMK2, CIZ1, TRIM16L,
SP3, RAB31, TMEM175, CHUK, ARL5B, CGGBP1, DCTN3, WDR27, KRTAP4-16, VPS45, LRIG2, TBPL1, CLHC1, PHF7, CLCC1, MIA2, PTPN12, GKN2, BMPR1B, MPLKIP, DYDC1, PKIG, RBM18, TMEM232, RASSF3,
PFN2, TAOK2, TRIT1, SVIP, NDUFB9, UBE2F, SNX8, TIMELESS, SLC4A5, GDNF, KRT3, ODF2L, IGF1R, SYTL3, NR2E1, SEC11A, CUL3, TXNIP, FHAD1, UBXN1, CNIH4, MRPL32, TRAPPC3, MED24, ACP2,
BPNT1, TOR1AIP1, LMNTD2, STING1, NDUFA12, NUTM1, PRDM4, SF3B4, MBOAT2, NR5A2, FBXO38, EIF4A3, CHCHD7, RNF141, PSMD13, APEH, ATXN2L, TACO1, COX20, CDH26, RPL36, TRBV30, GPR137, ENTPD7, TDP2,
NDE1, ARMC7, CLCN5, PCSK1, LIMK1, TOX2, C20orf96, TOP2A, FGF5, CLCN7, ATP5F1A, DDX19B, GOLIM4, CACNA1D, OR8A1, SERTAD1, ATG9B, PGBD5, IPO11, ARMC10, G2E3, TOMM70, FAM20B, KLC3, CNBP,
SASS6, PLEKHA8, XPC, FNBP1, PLA2G4C, KCMF1, DNM1, CMSS1, CALM1, CHD8, BEST3, GOLGA8A, TUBA1A, PLAT, LY75, SLC35F1, HNRNPF, LMOD3, GALT, PRKAG2, POLR2M, KRTAP29-1, VPS52, ABCA9, PSMD14,
SPIRE2, USPL1, TLN2, RIMS2, TTC17, MRPS11, PRLR, AP3B1, TMEM161A, ASB13, TG, CEP95, COX7B2, WDR82, UTP23, ERAP1, RNF13, ARHGAP18, PGAP4, ERC1, DHRS13, AAAS, CPB1, ADGRF1, MNS1,
BPHL, BBS1, OTOA, FAM222B, ABCC1, CEP76, ZSCAN16, ABRACL, SLC9A1, GSTA4, GADD45A, TIMM50, PSMA3, MAP2, BET1, ODR4, TRPC4AP, KAT6A, PFKFB4, CASP2, DUSP19, MRLN, C10orf90, KCTD16, TPR,
SCARB2, C1QTNF6, PAWR, ELFN1, MS4A6E, PDP2, RCBTB1, SH3BGRL, BCL3, GORAB, SPC24, GDAP2, TMEM51, OTULIN, PLEKHM1, KLHL5, C2orf68, EIF4A2, IGFBP7, NEB, RNF38, KAT8, FAM13C, CARS2, NT5C2,
TNFRSF21, NMRK1, ATAT1, ACOT8, ELAC1, KCNAB1, ADAP1, TBC1D1, SUB1, LRRC8D, BNIP3L, USP32, CLPB, ELP3, SPTBN1, ST6GAL1, KYAT3, RAB10, FKSG49, MED30, ARHGEF4, KAT7, BFSP1, RAB3GAP2, IHO1,
TWF1, BLOC1S3, TOR1AIP2, SUCLG2, TRUB1, TMEM237, MEIOC, NUFIP2, ZNF358, YWHAE, BCL9L, KDM4D, MESD, ZNF143, PGR, ZUP1, GRIPAP1, TAL1, THOC1, CCDC200, NFXL1, ARSJ, RALA, DTD1, IDH3G,
RBM48, SET, CMTM5, REV3L, VPS53, ARHGAP15, JKAMP, WDR45, EXO5, GLS, TRA2B, ZBED6, DENND5A, ATXN7, SRP72, INTS6, LRRC59, MYO9A, AVL9, FAM24B, NOP58, DZIP1L, CDON, TUBB3, ANKRD55,
RNF185, AHI1, NIBAN1, MYO18A, EXOC5, PEX5, ZNF248, PRPF4, PAX6, FOSL2, CALB1, MANSC1, NECTIN2, PITPNC1, PHGDH, SLF1, APOOL, GPATCH8, GEMIN2, EXOC4, RPL41, FAR1, RANBP2, GOLM2, ADCYAP1,
ZNF747, NCAPD3, TRPM4, NEURL4, PDCD4, MED31, EIF2AK2, TIMM17A, NONO, POGLUT1, FBXO33, TENM2, ERCC1, RAB2A, MBP, SSUH2, KIF3A, STC1, THBS1, MBTD1, SDCCAG8, TIMM10, RAB29, HSD17B10, TMSB10,
RBPMS, PRMT9, ZBTB45, CARMIL2, KDM1A, RCAN1, CPT1B, GTSE1, MICU2, WDR1, MED12L, PPP2R2B, ODAPH, HEBP1, EIF3H, PPP1R9A, USP38, ZNF316, C18orf32, TOMM7, ZC3H8, LBH, MGAT4C, FER, MFGE8,
TRAPPC4, AGR2, PPIP5K2, PARP4, NRP1, VASP, TBL1X, ZNF451, CD38, DPEP3, SPINT1, TEX10, CACNA2D1, HLA-B, CCDC107, ZNF713, DLD, ARFGEF1, STON2, ITPR1, WDR18, PRKACB, OPRK1, NFATC4, ATP2A2,
COX10, QKI, TRAK1, MTMR9, UBE2S, PIEZO1, RNF215, ZFP57, ITGA7, LGALS3, H4C1, ZNF134, HNRNPR, PDCD2, ACAD10, PDLIM3, IRAG1, MCEE, GPRC5A, NUP85, ZNF431, ZNF148, KNL1, NXPH1, NACA,
BLOC1S5, PBX3, NUCLEOLIN, ZNF385B, TIMM8B, OSTM1, RPL26, DACT1, HMGN4, IER5L, IFIT3, CDC42EP3, RPL22L1, GPR135, POLR3F, H1-4, DUSP14, IFIH1, PDXDC1, LUZP2, LPP, PSMC6, MPDU1, SNRPA1, UBE4B,
HJURP, DDR1, ZNF589, STAMBP, WASF2, PTGR2, ZC3H11A, TICAM2, SEC11C, SIAH1, HSPA5, NLRP10, NOL4L, BBS9, SREK1IP1, HSDL2, ARMCX5, SRGAP2, AMY2B, DUSP5, SEMA6A, FAHD1, HPCAL1, UBA6, WDR12,
MRPL24, DEMA1, PBX1, NELFA, SLC30A6, PGRMC2, FGF17, CHEK1, CACHD1, PRPSAP1, GLI1, TPCN1, CHTF8, SNAP23, OR51B5, ANKIB1, TGM6, TOMM34, CDH18, STYX, C22orf23, TMEM69, SLC2A9, APBB3, USP24,
NAPEPLD, STBD1, RAB27A, TCEA1, ZNF717, PEX14, OSBPL8, DNPH1, SNTG2, TAPT1, SPRED3, MAF1, PLEKHG3, BOD1L1, SLC25A3, ZNF749, LAMTOR5, C19orf38, SCO1, HIVEP1, LCP2, PRSS37, KLHL32, MTHFD2, DLEU1,
FLRT3, PDE7A, TMEM86A, BAG1, NDNF, MRPL58, ATP13A3, ZNF268, ANKRA2, ABCB10, DLG1, MRPS31, AZIN2, ZFAND4, FBXW2, CCDC39, SYNE3, ZC3H7B, HACD2, S100A6, LNPEP, NEDD1, ANKZF1, PRKCE, RAMAC,
ZNF16, SPAST, CHCHD1, AMPD2, HAUS4, NINJ1, ZNF830, CCDC88B, UVRAG, PRRC2B, ZC3H4, ZNF577, ALG10B, GARRE1, FBXL5, PLK4, NR1H4, CEP57, PHF21A, SORCS1, FAM120A, LRRIQ4, PRSS54, SMG5, VMA12,
SPIRE1, SAA2, NNMT, EEA1, ADARB1, BUD13, SDHA, PALB2, PSMC2, RFFL, TBC1D10C, LAMB3, MYOF, NACAD, BDNF, GADD45GIP1, BTK, PRKAG1, TTK, CRYGS, EIF2AK3, LRP6, DRC3, CDC16, CAPZA2,
RPS6KL1, CD163L1, SETD9, SLC12A8, BCLAF1, MDFIC, ATP6V1A, PIWIL4, RFXANK, KIAA0319L, MITF, SMIM26, DCHS2, MARS1, PHACTR2, GYG1, OSCP1, MRPS33, GOLPH3L, ZNF517, RIOK3, FERRY3, GPX7, ANKS6, JAML,
TSPAN9, LCAT, TBC1D7, NPFFR2, MON1B, VPS51, B4GALT4, ZKSCAN4, CCDC163, MAPK10, GPATCH3, MEIS1, TRUB2, NOAZFP, MSL3, COMMD2, CCDC138, DYNC1LI1, GLUD1, ANKH, PTRHD1, UGGT1, SLC25A15, EEF1A1, NOSIP,
ELAVL3, DCP1B, UBN1, LRCH3, ERCC8, NBPF1, ROR1, PPP1R8, GID8, DCTN1, DENND2B, PRKCH, KGD4, JAKMIP2, ZNF200, MBNL2, CDC25A, GFAP, FZD3, MTERF4, POLQ, COX6B1, COX11, CTDSPL2, ZNF76,
FOXN3, STARD9, SNX16, EEF1E1, TMEM44, CBX5, WASHC4, SCLT1, RPGRIP1, KDM5A, OR5T1, TTLL11, ZNF460, POLR2B, PIGF, GPR157, ENTREP1, ADI1, RNF19B, NPM1, PUF60, MTBP, H2AX, STAC, UBL3,
CPA5, PAK2, PHIP, BATF3, FRAT2, SOS1, TAF9B, SLC66A3, TM6SF2, ANK2, ZW10, BLOC1S4, HMGN2, MAML1, KCTD3, KIAA1614, ANKRD42, CDC42SE2, MKLN1, SELENOT, GCKR, ARHGAP11B, LAMB1, TOPBP1, ZNF579,
YBEY, VPS36, DNAJB9, LAMB2, PDIA4, USP40, GLB1, RXYLT1, KLHL2, MIX23, EXOSC4, CD63, APOBEC3C, CAND2, SPIN4, HSPA1L, ASNSD1, SLC17A6, ERCC6L2, C6orf89, TMEM131, ZNF773, EIF2B5, RNF31, CNTN4,
AGFG1, TPI1, ELMOD3, AASDH, ZNF800, NTPCR, PLD5, NUAK1, TIGIT, GTPBP3, YME1L1, SMARCD1, DCUN1D2, TUSC3, HMMR, COPS7A, TMEM184C, CLDN2, CDS1, CCDC66, VAPB, RPAP3, SLC25A6, CNPY4, CLIP1,
S100A2, ADH7, GNA11, DSTYK, XPR1, SORBS2, SAYSD1, ITGBL1, CRBN, SLU7, NEK3, EP400, PDCD7, FBXL12, DNAJC7, SIGLEC15, JUNB, PRKAR2A, ARHGAP5, INSIG2, SLC4A8, CLTC, GNG7, ATP8B4, KCNIP4,
SDE2, RBM33, KIF20A, SECISBP2, POLDIP2, AMZ2, ADAMTS20, FXYD3, H2AC4, MYL12A, IFT56, FNTB, MRPL52, ATP13A5, DNAJB6, SLC3A2, CSGALNACT1, ZMYM6, ACSS3, ITGAM, FARP1, TEX9, NAV3, PLOD2, GMCL1,
H2AC12, DGUOK, BRCC3, SHD, RLIG1, PFN4, LIMA1, OSBPL9, PHB1, STEAP1, H2AC6, TRPM1, PRC1, KPNA2, JMJD1C, SND1, ZNF827, TAB3, GGH, RAPH1, KRT86, CXCL11, RRAS2, RPL28, ZNF354C,
LOXL2, H2AC7, PAIP2, CASP8, RNF135, CPSF7, DDX10, TANK, KLHL31, AEBP2, B3GALNT1, TSHR, SORL1, CHAMP1, HSPG2, TMA16, JARID2, PALS2, RASGRP3, OAZ3, TXNDC5, FTSJ1, NDUFB6, ELOVL6, CHD1,
MAP3K7, ZNF639, SPATS2L, CDK7, MGST1, KCNMA1, DTNB, GALK2, IAH1, HEBP2, ATR, THAP12, ANO3, PCYT1A, FBXW8, DEFB135, TBXAS1, TXNRD2, MED4, SMARCAD1, FGFBP2, MOGS, SERAC1, PIP4K2A, WHR1,
METTL8, CNOT3, C1orf50, PARP6, WNK2, CHST11, IFT80, RPL35A, NUDCD2, PAN2, EIF2B3, TEC, GULP1, ABCD3, SMU1, ZNF266, BMP6, MAD1L1, PIGR, CCNA2, EHMT2, GTF2B, LRFN3, STT3A, DDX4,
JPT1, NOL11, SYNRG, VAMP3, PGBD2, UBN2, VSTM2L, LGALS7, ING2, TTC39C, PLCG2, HNRNPC, LATS2, HELB, HEXD, NMT1, MED17, SLC12A1, MOB3B, EQTN, PRDM2, GZMK, HYI, B4GALT7, HERC4,
BTBD7, KLHDC4, PCBP2, THAP5, RPL23A, GALNT11, RFC3, NPAS3, RRP12, LRP11, UBA52, PRELID2, DKFZp313A047, ILDR1, NUMA1, LYRM7, BRD8, EGFLAM, UBR5, PTX3, FAP, NFS1, INTS7, FSTL4, CTSC,
CEP41, GBP4, ODAD2, COL4A2, FAM227B, LMNB2, RFX3, IFT140, STAG1, QTRT1, IGFL4, RPS24, ATF7IP2, VCAN, METTL9, PKP4, PNP, TDRD7, FANCD2, ALG9, KRAS, RMP64, PPP3CC, GRB10, ALDH1A1,
DET1, DDB1, MTRR, RBM43, CCDC180, MAOA, DHX35, RWDD1, ADAM12, AP2A2, ATPSCKMT, BRPF3, ERCC4, CFAP43, AARS2, SF1, TOP3B, PNPT1, ZNF318, MARCHF7, C1GALT1, ZNF236, PBXIP1, SNX19, KDM5D,
WDR3, IDH3A, PAMR1, SIPA1L1, ACTR3, PRP4K, TASP1, RUBCNL, WNT2B, FNDC7, RNF213, H2BC12, IGF1, SKIC3, CNDP1, ATF3, HSP90AA1, TULP4, CFAP54, IGDCC3, RPF2, ZNF501, RPL14, CYB5D2, HTR1A,
NUP153, HIRA, FGFBP3, RIBC1, APBA1, EIF4ENIF1, DDX41, MASP1, ZFP82, FDXACB1, RPE, ARMH1, UCK2, CREBRF, FBXW11, TEX35, ANKFN1, SNX30, MEST, ALG6, UST, IGSF9B, SPG11, P3H3, HAGH,
ATP13A4, COPS3, GCSAML, DHPS, RPS28, CPA6, RSRC2, SLC44A1, RPS12, BFAR, ADH5, WARS1, YBX1, ZNF24, HOXB6, C1S, STIP1, TPD52L1, FBXO45, SCYL3, TMEM268, MAST2, SCHIP1, CLN8, TBL2,
CTBP2, LIMS2, CEP112, MCCC1, MOB1B, STARD13, CCNDBP1, FBXO31, PRKCB, PPFIBP1, FXR2, SLC49A3, STYK1, ANO10, DERA, APBB2, BCCIP, WWOX, IGHV1-2, POR, NUDT4, PDGFA, UBE2A, MOV10L1, UBE4A,
SYMPK, RIC1, SQOR, NDUFAF4, ETS2, ADH4, SLC6A7, CCDC183, ANKRD10, ZNF207, PREPL, C6orf52, MTO1, RABL6, MIPOL1, PLXNA4, RPP30, C5orf24, COX7C, COLGALT2, MTPAP, CLCN3, DPY19L4, PTPA, AFAP1L1,
OAS1, CTAGE1, GCA, MTMR7, EYA2, SLC34A2, C18orf54, GSTO2, ATM, GLRB, CHMP4C, CDKN1A, FUT8, SCAND3, PANK3, GPATCH2L, TRBV13, GSTM3, RIOX2, MEF2C, OR4D1, ILRUN, C4orf36, APH1B, TMEM219,
NSD2, KIAA1328, NXPE4, CXADR, POLR2K, ATIC, PSMD12, NF1, KIFC3, RCOR3, SLC23A2, ANLN, GCM2, ZNF205, NSUN6, GRAP2, AFTPH, EED, NAA50, PKN2, DCSTAMP, TOR1A, DMPK, ODC1, PCSK6,
SLC22A10, MELK, STX8, ZBTB44, PNO1, EDEM3, PPIL1, DNAJB14, OR4N2, SLC26A2, TRAJ7, SAP18, NUP98, MAN1B1, GPAT4, UBA2, SPHK1, PRH1, OR9G1, TRAPPC9, ECE2, CCNB1, STX12, PIGC, CBX3,
CCDC80, NCAM1, ABHD3, GPBP1, NAA11, MAK16, CORO7, TRAM1, RSKR, PSMD8, SLC7A11, TMEM255B, GEMIN7, LY9, TIA1, NCKAP1, LRRFIP2, UBL7, NOL12, FCRL2, SAAL1, TM2D3, ATP6V1E1, PARN, SPACA7,
ADAMTS6, SRSF11, ALOX5AP, ADCY10, SYTL2, CDK15, UEVLD, AK6, IGFBP5, NUP214, CASC3, RAD51B, VPS26A, USP25, ZCRB1, CYP3A43, LARP4, SFMBT1, LIN54, UGT8, MSL2, CNGA3, LEAP2, RPL27A, TMCO2,
SACK1C, NAV1, STIM2, MYRF, RRAGC, SLC35A5, RARS2, VWA3B, RBM7, PLEKHM3, TMEM121, MSTO1, ZNF317, SAE1, DNA2, CEP83, COMMD10, MLC1, BEGAIN, SSH1, ATP11C, EMC2, ZC3H10, STOML1, TMEM156,
SPEG, C2CD4D, KCNMB3, APOBEC4, TMEM79, DGAT1, FKBP14, RABGEF1, LTAP1, LRRN4CL, CX3CR1, NARS1, BCO2, MYO16, POLK, SLC33A2, MTOR, AKNAD1, SPTLC1, HABP2, SPEF2, CALML3, TRIM59, SYCP1, RPL34,
PCED1B, CIRSR, ZNF432, RSL1D1, ZNF106, CAAP1, PCF11, NCAPH, AIG1, ITGA4, GOLPH3, LELP1, TMCO1, TNXB, UBXN4, MAP6, UBE3A, ITGAL, CENPK, ZBTB4, BUB1, STK16, FAM219B, ATP6V0A2, CFAP299,
RYK, GABRE, LMBR1L, MRPL39, DDX42, CMYA5, PPP2R5C, IFNA14, TSPAN8, HECTD2, RIDA, MRPS14, DCAF17, TRGV1, MTMR11, ZNF880, TEX2, PPM1G, CNOT10, IL23A, HMBOX1, GABBR1, CALCOCO2, LARP7, SRSF8,
FAAP20, FNBP4, CEP97, H3C1, ZFAND3, ANAPC7, ASAH1, PCLO, OR2B2, HESX1, EIF2B2, CLPTM1, KRT33B, CATSPERE, SELENOI, NDUFA9, ST6GALNAC2, HMG20A, ANKK1, TNS3, TMUB2, KCNIP3, MRPL44, MTDH, CERT1,
GPATCH2, SAV1, OMA1, PKD1L2, ARIH1, MTCH2, HECTD4, UBE2L6, NRIP1, ABCE1, PPRC1, SEC14L1, BNIP1, RRBP1, WDR46, FCRL6, BMI1, LMF2, BCAR3, NR1H2, PHF5A, NINJ2, ERMARD, TST, AP3B2,
GFM1, ZNF254, DHX58, ERI3, BCLAF3, MCRIP1, STAU2, GASK1A, COIL, TSR1, ZC3H12A, ZC3H15, SLC5A6, MAFK, PCYOX1, RPL39, NPHP3, FAM3C, DMC1, PLEKHF2, CAMK1, DNAJC16, DDIT4, FAM13A, BIN1,
CCDC146, ACSS2, POMT2, HEATR5A, STX16-NPEPL1, PPP4R3B, RAPGEF6, FAM177A1, DEFB110, NUP54, SETD1A, NOM1, SERINC1, INPP5B, SIM1, RBSN, ZNF30, ANGPT2, PFKFB2, TRAPPC2B, INTS12, LOX, CD19, TLR3, WDR76,
AKAP11, ELAPOR1, NFE2L2, USP7, TCF12, RGS4, WWTR1, COQ4, TMEM45B, NIP7, MED1, ITGA3, CCT5, FAM171A1, SELENOF, TTC14, UBE2D2, PTPRA, XPO7, SART1, SLC36A1, SAMD4A, PFAS, RETSAT, VWC2L,
SSR4, COL19A1, TTC12, RNF220, RIOK1, BACE1, NPC2, C18orf21, TUB, TMOD3, GOLGA3, MLLT10, MTUS1, TMEM225B, HLA-DMB, LTN1, TXNDC12, RAB13, UFSP1, SLC25A46, ETFA, PITPNB, PLSCR1, CXorf58, HSPH1,
ARID3B, ANKHD1, HRH1, WFDC13, INAVA, APPL2, FKBP4, STAT1, ACTG1, ITPRID2, GLCCI1, MTERF1, ADGRF3, ZNF18, EEF1AKMT4, ARNT2, KHDRBS3, PARP10, NHSL1, ETV1, LRRC20, TNPO1, ABHD5, AMPH, MYH9,
ZNF23, PSME4, FIRRM, MPHOSPH9, GLT8D1, CACNA1A, MFN1, SAMD3, BBIP1, TULP3, CAPNS1, EPHB1, GPALPP1, NKRF, CAMTA1, LRIG3, SH3GLB1, AREL1, CDC42BPA, SLC15A2, TFPI, TNFRSF8, GSTA5, SYT12, ECH1,
CHCHD4, RFC4, NAE1, NABP1, SLFN5, CYP4B1, ABCA5, NSMCE4A, MAP3K21, ZFHX3, UFL1, SF3A3, ACYP2, HELQ, SPAG16, NDRG1, HMGCS2, COX6C, CTSS, ZC3H13, OGFOD3, SELENOW, TNNI3K, EXOC8, CCT6A,
TSPAN12, TARS3, EVL, MOB4, MKRN2OS, CLCN6, CANX, PRAMEF20, KTI12, GLB1L, NKIRAS2, TYW3, CACNG8, RANBP6, TLCD3B, NAP1L4, TOPAZ1, OSTF1, UBR7, CD83, ZNF155, DNAI3, GPR19, TMEM41B, LYPD8,
PPP1R11, TIMMDC1, TBC1D17, CCDC191, TRIP4, ZNF383, PPP1R3F, GLT8D2, CUL7, G3BP2, MTIF2, QTRT2, FAXDC2, BMAL1, SETD4, ASXL2, RDH5, RAD54B, SEM1, NEBL, OSBP2, HSD17B12, MLEC, GPR35, OSBP,
EIF2A, PABPC1, GLG1, BRINP3, TAGLN2, ATP6V1G2-DDX39B, PHLPP1, SEC22C, OGT, YWHAZ, POLH, CCDC137, TAF7, WDR6, SERPINA1, DNAI7, ZNF875, VPS39, ZCCHC4, METAP1, PGM3, MANF, MAPK11, SMAD4, PTPRD,
RPL3, ADAMTSL2, PCNP, RUFY4, SLC35G2, RPS6KC1, HYCC1, BAP18, ARB2A, MYO1C, KLK4, CHRNA2, PLEKHB2, ZNF8, ZBTB17, MEAF6, YTHDF2, ASPH, LTBR, ZCCHC8, IRF2BP2, KHDC4, SP110, R3HCC1L, DCTN4,
MFSD1, CENPC, RGS3, INPP5A, SIGLECL1, ACADS, MGST3, INTS8, MET, KIAA0513, RPL13, WDFY4, XKR6, FAM168A, GALNT6, KDM5C, ALAS1, PDZRN3, C5orf58, EXD3, HEATR1, COMT, DCUN1D5, FAM149A, LCE2B,
SPOCK1, NR4A3, ZNF169, CCDC71L, MAPK1IP1L, NOX5, PWP1, MATN2, SOCS6, CHST12, PRSS22, LRRFIP1, DDX27, NCOA7, DHRS2, CLEC2L, MTX2, NDUFA5, C19orf48P, SEPTIN5, TMEM143, ADCY2, CISD2, ORC3, ITGB3BP,
TOMM5, CAPRIN2, C2orf69, RRAD, PLPP3, MGAT5B, ZNF197, PHF1, RNF152, ZZZ3, PF4V1, FXN, IFT81, SIPA1, IARS1, SLC25A36, AARS1, DNAJC17, CLK2, CD96, ZCCHC10, TNRC6A, MTPN, SIAE, BUB1B,
EEFSEC, TIMM23, ANKRD37, C2orf42, PTK2B, ZNF77, GRK6, UBE2N, TLR10, ZMYND8, PLA2G12A, AKAP1, NT5DC3, LITAF, TMEM183A, CORO1C, BDH1, CHRNA3, SEC63, ZBTB37, SCAND1, TCEAL9, DBNDD1, NFIB, DISP3,
COL17A1, SAMHD1, PIGL, PNRC1, M6PR, BAP1, CXCL6, EEF1E1-BLOC1S5, MAPK4, PCDHB16, PPT1, TRAPPC2, TMEM50B, ADAM22, RNPC3, KBTBD4, SLC38A2, HIPK3, IFI16, ACAD8, ATG3, ZBED11, PPP3R1, WDR44, TMEM179,
TAOK3, DNASE1L2, ASPM, SARM1, TRAPPC5, PSMB1, WFDC5, IFT74, AUTS2, NDUFAB1, MCFD2, ZBTB14, ADAMTS18, ZFPM1, PTPRS, RGMB, ATP5F1B, GOLT1A, POU2F1, JPH4, TNFSF13, COPB1, PARVB, TTC29, VEPH1,
RASAL2, CABYR, STX18, EFCAB11, EPHA2, GBA1, LSM10, HERPUD1, CFAP221, KRTAP2-3, GPHN, MCTP2, TADA1, CHCT1, PLS1, LCMT1, HIF1AN, CIAPIN1, GPX2, TTC1, APPBP2, SERPINI1, NUBP1, POP1, WDR19,
CYP4F12, DEDD2, SPTAN1, E2F7, RIMKLB, ZNF573, ARL14EP, FES, AURKC, PYGB, SLMAP, UFSP2, KCNIP2, FST, PRLHR, CNOT1, FIP1L1, CCT4, DDHD2, KCTD20, MAP4, SRA1, TRA2A, NFRKB, SMC4,
ART3, SLC7A8, BLTP3B, SRR, UGP2, DYNC1I2, SNRPB2, CLDN1, NLRP3, MBD3, UTRN, SPRYD4, GLIS3, DGKA, ACP6, CDK17, CCL16, TNNT1, CDK6, EPG5, NTMT1, SNX12, BLM, MRPL47, USP49,
GREB1, TRIM39, TRHDE, RPS7, MTRF1, LRRC28, CTNNB1, COX8A, GIGYF2, KBTBD11, TIMM9, HUWE1, RNF115, PLCB4, PRSS57, DGKG, PRXL2A, ERBB2, NUP58, SSR1, MAPK6, PTCD2, PDCD6IP, ZNF229, SS18,
CSNK1A1, CHAF1A, RPL24, DRG2, KCNA6, CEP170, FOXP4, CYP3A7, PM20D2, NUDT4B, TNFAIP6, CHFR, PLSCR4, LMLN, ZNHIT6, SF3B2, PRSS16, NET1, POPDC3, DTWD2, ENTPD4, ATP5PB, PSMA1, AKAP17A, PPP1R12B,
COL6A1, TMEM68, EOGT, TCF7L2, RAD51, TRIM37, COL6A3, TAF2, LATS1, REPS1, FAAP100, PLLP, CCDC83, TUBGCP3, WBP11, THBS2, SP1, RFESD, ADNP, SYNJ2BP-COX16, FAM110B, TOB1, ZP2, ECD, PKD1L3,
CLMN, TMEM165, MBTPS2, DEK, RPL29, AOX1, SEPTIN7, TGFBR1, ATG9A, USP8, SRRD, ADAMTSL5, DYSF, ZNF79, NFKBIZ, ATPAF1, STRBP, ZBBX, RGS7, RNF111, TBC1D2B, TMTC3, MRPS9, C9orf72, ASAP2,
ARMCX4, C3, SNX18, CREB5, ZNF133, FEZ1, CNEP1R1, PRR13, ZXDC, SEC61G, HP1BP3, HOXB8, MAP3K2, ELAC2, ATP8A1, RNF145, SRSF6, MOK, ANKRD40, OCIAD1, AOC1, NCAPG, BCL2A1, RFX2, CAMKMT,
ZNF839, MPZ, CEP164, FYCO1, RAB11A, GAP43, KIF4A, ZNF384, IGLV7-43, DEPTOR, GCN1, POLR3GL, TOR1B, FAM184A, ZNF25, PLPBP, HGD, LARS1, ANKRD11, ARL15, SPRED2, WDFY3, PRPF40B, ZMYM1, TCHP,
KNTC1, RIN2, PPP1R10, KCNK1, TRIM13, SLC16A3, TSPAN18, TMEM259, PAG1, GNPTAB, DNAJC10, SEPTIN8, NUDT9, AKT3, ARPIN-AP3S2, TMEM109, ETS1, RPL6, PLAGL1, HMGXB4, MCM4, AKIRIN2, RXFP4, ABLIM2, OLR1,
SCML4, CPE, TRAPPC6B, CDHR2, PAPOLG, EIF1AD, ABCC6, TNK2, BAG3, GNAI3, CCDC102A, C11orf91, FRS2, ATP7B, ANXA2, ALDH8A1, RGPD8, AGAP3, MCM3, ADAM19, MAPT, HSP90AB1, IGLV6-57, PITPNM1, LRMDA,
SDAD1, UPF3B, RGS22, B4GALT6, PPP2CB, ANKRD29, CCDC34, MAP3K13, RPS27A, C1QBP, NLN, MROH7, ZNF649, IL20RB, USF1, NICOL1, SENP2, MBNL1, UBE2V1, SRI, VRTN, ZNF208, GLDC, SLC35E2A, SPAG7,
SGK3, GALNT3, SDK1, SEC22B, PSG1, LIPA, FAM13B, LAMP2, GPR78, ZNF175, CD300LG, PSMD11, PTPDC1, HEATR5B, RGS20, KMT2E, MRPL20, RABEP1, MYH13, DRC8, DTNBP1, HSD17B7, XPA, CEMIP, GPR155,
IL18R1, UROS, TTC4, SOWAHC, UBAP2L, RCN2, COMMD1, ADGRG6, MRTFB, STAT6, TXNDC9, KCNQ2, RBM28, PSMD4, AKAP13, EXD2, ZNF35, NEK11, ADGRE3, SCP2, SMIM9, PAH, IL1R1, TCP1, ACSL1,
PKM, ZNF490, DNAAF11, RUVBL1, PSMD1, MARK4, COPS4, IL4R, CCDC57, FAR2, VPS25, PUS7, CNTNAP4, SLC35A3, INTS10, RALGAPA1, CPNE9, NFX1, ENSA, SAP30, ILK, EDC3, CPT2, BNIP2, KDM5B,
MITD1, PIEZO2, ESF1, CITED2, PJA2, TEP1, HOMER2, TFR2, NDUFS3, IRAG2, POLRMT, ERH, COX17, RASAL3, RHOBTB1, RPS3, NCEH1, ZMYND15, IFT43, POM121C, KCNH6, CNTROB, RNF39, RPS15A, OSGIN1,
BLTP1, OR6C75, MAK, USP33, EMSY, CCDC97, EXOC3L1, PAPSS1, BORCS8, TRIM28, CENPW, N4BP1, NCOR2, PDLIM1, TXNRD1, S100Z, WIPF2, TRAV7, SATB1, TGS1, ZDHHC18, PGGT1B, NID2, GPA33, ZNF22,
FLRT2, CBFB, RUNX1, ACIN1, ZNF304, CCDC27, ZNF780A, RAD1, SERGEF, FAM124B, EFHC1, CENPI, LSG1, COL1A1, PODN, EFTUD2, WRAP73, RAB11FIP3, SMG9, BTAF1, THAP9, ANAPC16, LRRC40, ZNF326, DPYSL3,
FKBP3, TBC1D4, MYH14, PIK3R4, HINT3, IFT46, SOD1, IER5, MTUS2, C1orf162, MMACHC, BEX4, STMN3, NPAS2, TRBV6-6, ITGB1, TRIML1, SRSF2, UBE2G1, DAAM1, ARMC9, STMN1, HES2, NPEPPS, TGM4,
H3-3A, ATP1A1, NPAT, SPP1, ZSCAN30, PRKDC, TSGA10, POFUT3, EGLN1, NCAPH2, KIF5C, KCNN4, FADS2, BTNL2, SUPT3H, SHKBP1, SNX1, SLC25A51, HDDC2, IMPA1, CSF3R, TMEM247, TSC22D1, KASH5, FASTKD3,
C12orf56, ITSN1, RPL30, PSG6, DOCK2, CCSER2, CENPU, GTSF1, DHRS7, PHYKPL, PSAP, SEMA4B, HADH, ATG10, ARMC1, GJB5, NRP2, INTS4, KIF22, KBTBD8, ESR2, MGLL, MGRN1, BBS5, PAPOLA,
SIDT1, KANSL1, MRPS10, ZNF678, MTERF2, SFXN2, NDUFC2, CAGE1, GRWD1, BTRC, LMAN2, ICE2, FXYD6, PNRC2, CBR1, GLO1, DELE1, ACBD5, MYG1, RAB1A, UGGT2, SORBS1, LAMA2, UPP1, ARHGEF6,
LRRC7, NDUFB3, ADAMTS15, IQUB, RNF157, CSAG1, TEAD4, EIF4E, TRAPPC8, SPIDR, DUS3L, TPM1, SATB2, PCTP, NMI, RPL18A, ZFAND1, PCDHGA10, SEC23IP, CMTM3, DYNLT2, BANP, TPGS1, MTLN, NSMAF,
NDUFA2, MSI2, CSPP1, TCF25, SLAIN1, ANAPC10, FLII, CLEC3A, DSEL, CA12, PPP2R1B, INPP4A, CEP290, C10orf67, MYT1L, NCKAP5L, METTL25, MYLK3, GDF5, UQCRC2, RTF1, TM9SF4, CWC22, ZSWIM3, CYLD,
ADPRM, UBASH3B, HYAL3, SLC35E3, CLTA, TSHZ1, CXXC4, SLC2A11, BUD31, ATP8A2, NLGN1, PSMC1, CINP, FANK1, TATDN3, PPP1R36, IMPG1, TAF1A, PDGFC, ZBTB20, ALKBH1, CKAP5, NEK10, RDH11, CHMP5,
CAPS2, TAF15, KDM2A, AMDHD1, SGTA, LRRC32, PTGFRN, AXL, TBK1, ICA1L, SRGAP1, SCN3B, KLHL20, CAST, PRDX6, FLAD1, PTPRU, MYBL2, IDNK, MSANTD3, NLRX1, PGCKA1, SMIM10L1, VXN, SEMA6D,
SPATA17, CPNE1, SLC19A2, RPRD1A, CNIH1, PTPN9, USP43, ULK4, SLC2A3, RBAK, XIAP, VN1R1, PPA1, NME7, ASMTL, TM7SF3, MALT1, LURAP1L, TMCO5A, IL19, MRPL1, PPP6R1, CALM3, DTWD1, CLDN12,
KANK1, APC, ACTR8, RNASE11, SCRIB, CKAP2, NDFIP1, MAIP1, RPS2, MRE11, R3HDM2, GPR176, DNAJC8, SNCAIP, ACTA2, TNFSF9, PRKCSH, LRP12, ATP5MG, DIDO1, UQCC1, TAF11, PYROXD2, RMDN1, TMPRSS4,
CD48, NFATC1, BLMH, MED22, ASB2, PHLDB2, FBXO10, XKR9, TOM1L1, FEN1, VAPA, GTF2H4, KLHL3, DDX1, NUP133, ATF1, ITIH2, TSSC4, MAP9, SESN1, TAF1D, HSP90B1, THBS4, LGI1, NTRK3,
FGR, RDH14, CLK1, SERPINB8, ZNF417, TBC1D22A, STAT2, TCF7, ZKSCAN3, RAD51C, ADAMTS9, MKRN2, DDX47, TRAPPC6A, KLF6, EPS15L1, LDLRAD2, FTO, XPOT, CSNK2B, PLAG1, NBPF19, RBM45, MAPK12, BHMT2
